GFAP
Homo sapiens, Enrichr library BioPlex 2017

Set type: proteins that physically interact with the named protein or belong to its complex
Resource: http://bioplex.hms.harvard.edu/

Genes (23):
DNAH14, INA, NT5DC1, USP10, INTS4P2, SKP2, HMGB1, RSPRY1, HEATR1, VIM, HSPA8, DIPK2A, P2RY8, UBR2, DNASE1L1, ALG3, NES, CLEC4M, DES, UBR1, TEKT2, NEFM, SYNC
